ZBTB6
Homo sapiens, miEAA, NPInter mature

microRNAs (55):
hsa-miR-506-3p, hsa-miR-520a-3p, hsa-miR-520g-3p, hsa-miR-124-3p, hsa-miR-590-3p, hsa-miR-302e, hsa-miR-520h, hsa-miR-361-3p, hsa-miR-302c-3p, hsa-miR-548c-3p, hsa-miR-3136-5p, hsa-miR-106a-3p, hsa-miR-200b-3p, hsa-miR-216a-3p, hsa-miR-520b-3p, hsa-miR-548n, hsa-miR-1197, hsa-miR-526b-3p, hsa-miR-196a-3p, hsa-miR-548a-5p, hsa-miR-2116-3p, hsa-miR-302b-3p, hsa-miR-26a-2-3p, hsa-miR-93-3p, hsa-miR-200a-3p,
hsa-miR-548p, hsa-miR-520c-3p, hsa-miR-643, hsa-miR-122-3p, hsa-miR-520d-3p, hsa-miR-302a-3p, hsa-miR-374b-3p, hsa-miR-302d-3p, hsa-miR-1207-3p, hsa-miR-633, hsa-miR-373-3p, hsa-miR-372-3p, hsa-miR-1178-3p, hsa-miR-26a-1-3p, hsa-miR-26b-3p, hsa-miR-4282, hsa-miR-105-3p, hsa-miR-20b-3p, hsa-miR-553, hsa-miR-548i, hsa-miR-374a-3p, hsa-miR-106b-3p, hsa-miR-660-5p, hsa-miR-20a-3p, hsa-miR-340-3p,
hsa-miR-17-3p, hsa-miR-545-3p, hsa-miR-520e-3p, hsa-miR-519d-3p, hsa-miR-578
